# ZNF582 (zinc finger protein 582)

Organism: Homo sapiens
Source: ChEA3 tissue library, osteoblast
Content: genes co-expressed with the factor in samples of this tissue

Co-expressed genes (300):
NAP1L3, ATP6AP2, TOR1B, PAFAH1B1, UTP14C, GPR107, ABHD13, ZNF134, AMMECR1L, ZNF45, FSTL1, MFAP3, CCN2, ZFP28, KIAA0232, VCPKMT, HEATR5A, FAN1, ZNF10, ZNF287, EDEM3, SLC37A3, ATAD1, KLHL20, TMEM167B,
CALHM5, ADSS2, PRKACB, PREPL, LIG4, IFNAR1, NAPEPLD, PARVA, TMEM168, UBXN4, SLC35B3, RALGAPB, RNF146, TMEM267, CTD-2623N2.3, ZMYND11, ELMO2, PTPN21, ERCC6, TMEM47, ITFG1, SACM1L, CALD1, ZSCAN32, ZNF816,
HIVEP1, MAN2A1, ARL6IP5, ZNF112, CLCC1, ZNF671, ATRN, EXD2, IGLV5-52, ZNF420, RNF6, ZDHHC17, SGMS2, RAB3GAP1, TMEM87A, TSTD2, BTRC, NCKAP1, PPIC, ZNF597, MAP9, FAM91A1, PCDHB14, JKAMP, EDIL3,
AHCYL2, MYLK4, PJVK, ZMAT3, NEO1, ZNF565, ZC3H7A, SYPL1, RNF19A, SLC9A6, LATS2, CTTNBP2NL, HGSNAT, TM9SF3, YY2, RNF103, ZNF502, GLUD1P3, SIPA1L1, GRAMD2B, TBCEL, ZNF154, PCDHB15, SLC36A1, PRDM2,
OR2C3, ANKRD6, SEL1L, WASL, ZNF449, PSAT1, FAM8A1, TMEM167A, VPS36, AFAP1, CPE, ATL1, KMT5B, CCPG1, AGL, SPIN3, NCOA7, CASTOR1, LANCL1, FKTN, NEMF, SEC24B, OCRL, DAAM1, SERINC1,
TMX3, FBN1, ARMCX4, LRP6, RAB18, PIGK, EXTL2, ARFIP1, VCAN, ODR4, MMGT1, TRMT13, PFN1P6, LUZP1, ZNF540, ZNF30, TMEM117, ZNF614, PDPK1, RAB14, CROT, RPL23P2, DNAJB14, OTUD4, MTPN,
PIGN, ALDH1L2, REEP5, TRPA1, PAPSS1, NFE2L2, TCAF1, COPZ2, ANKRD46, ZNF615, ANXA9, KLHL9, C22orf23, RNF170, ELMOD2, BST1, OVGP1, AC068279.3, GPX8, ZHX1, DSTNP1, DPY19L4, MAP4K5, BAMBI, ZNF418,
SCYL2, KBTBD7, HMG20A, EIF4E3, PABIR1, SCAF11, ZFP3, VPS26B, RCBTB2, ATP11B, RIMKLB, AP4E1, VSTM2L, ARMCX2, MARCHF6, MFAP5, TM2D3, FAM13B, C21orf140, B3GALNT1, GHR, SPARC, MYO6, WBP1L, TM9SF2,
SYNJ1, MAN1A2, PGM3, PLEKHG4, GPC4, MOSMO, GLT8D1, DIPK1A, RP11-295P9.13, LATS1, CCDC126, RP11-795F19.5, ATP10D, SH3GLB1, MEDAG, TLR1, MMAA, FZD6, CYB561D1, ZNF416, ZNF189, ZNF248, NCDN, ZKSCAN8P1, TMEM50B,
CMKLR1, CMTM4, RNF11, VN1R83P, CCDC47, UBE2FP3, ZNF542P, SAXO4, PTPRM, TTC23, PEX11B, STX12, RP11-835E18.4, DPP8, ZNF34, ZDHHC5, FBXW11P1, BMPR2, NDFIP1, INSYN1, LMBRD1, LHFPL6, ZNF566, RC3H2, DNAJB9,
ITGA11, ZNF41, ZNF607, ELP1, YTHDF3, SUCLA2, KIAA1671, ZSCAN21, ZNF454, CD58, PCDHB13, ZNF577, SERPINI1, PKDREJ, TEAD1, TMED10, INPP4A, ZFR, AMACR, DESI2, ZIC4, DPY19L3, TRIM4, RP11-686D22.7, ZNF155,
FHL1, DTWD2, EIF4G3, GNAQ, LPGAT1, PON2, C2orf66, SLC23A2, CPQ, RIMS1, PCDHGB1, FEM1B, CAMSAP2, FPGT, SLC30A4, BBS7, RP11-507K12.1, TMEM181, KDM1B, RMDN2, MBTPS2, STK38L, WDR26, TGFBR1, ALG6
